# Distal convoluted tubule Type 2(DCT2) cell, Kidney

Organism: Homo sapiens
Source: CellMarker 2.0
Tissue: Kidney
Condition: normal

Marker genes (24):
- ATP1A1 (ATPase Na+/K+ transporting subunit alpha 1): review (PMID 34843404)
- ATP1A2 (ATPase Na+/K+ transporting subunit alpha 2): review (PMID 34843404)
- ATP1A3 (ATPase Na+/K+ transporting subunit alpha 3): review (PMID 34843404)
- ATP1A4 (ATPase Na+/K+ transporting subunit alpha 4): review (PMID 34843404)
- ATP2B1 (ATPase plasma membrane Ca2+ transporting 1): review (PMID 34843404)
- ATP2B4 (ATPase plasma membrane Ca2+ transporting 4): review (PMID 34843404)
- CALB1 (calbindin 1): review (PMID 34843404)
- CNNM2 (cyclin and CBS domain divalent metal cation transport mediator 2): review (PMID 34843404)
- EGF (epidermal growth factor): review (PMID 34843404)
- FXYD2 (FXYD domain containing ion transport regulator 2): review (PMID 34843404)
- KCNE1 (potassium voltage-gated channel subfamily E regulatory subunit 1): review (PMID 34843404)
- KLHL3 (kelch like family member 3): review (PMID 34843404)
- KLK1 (kallikrein 1): review (PMID 34843404)
- S100G (S100 calcium binding protein G): review (PMID 34843404)
- SCNN1B (sodium channel epithelial 1 subunit beta): review (PMID 34843404)
- SCNN1G (sodium channel epithelial 1 subunit gamma): review (PMID 34843404)
- SLC12A3 (solute carrier family 12 member 3): review (PMID 34843404)
- SLC8A1 (solute carrier family 8 member A1): review (PMID 34843404)
- STK39 (serine/threonine kinase 39): review (PMID 34843404)
- TRPM6 (transient receptor potential cation channel subfamily M member 6): review (PMID 34843404)
- TRPM7 (transient receptor potential cation channel subfamily M member 7): review (PMID 34843404)
- TRPV5 (transient receptor potential cation channel subfamily V member 5): review (PMID 34843404)
- WNK1 (WNK lysine deficient protein kinase 1): review (PMID 34843404)
- WNK4 (WNK lysine deficient protein kinase 4): review (PMID 34843404)

Papers: How Many Cell Types Are in the Kidney and What Do They Do. Annual review of physiology 2021 (PMID 34843404)
